positive regulation of nuclear migration during mitotic telophase
Candida parapsilosis CDC317, Gene Ontology annotations

Any process that activates or increases the frequency, rate or extent of nuclear migration during mitotic telophase.

Identifier: GO:1902854
Synonyms: up regulation of nuclear migration during mitotic telophase; up-regulation of nuclear migration during mitotic telophase; upregulation of nuclear migration during mitotic telophase
Parent terms: is a positive regulation of nuclear migration along microtubule; is a regulation of nuclear migration during mitotic telophase
Regulates: positively regulates nuclear migration during mitotic telophase
Aspect: biological process
Evidence codes: IEA electronic annotation

Genes annotated directly (1):
- DBF2 (serine/threonine-protein kinase): acts upstream of or within, IEA
